Organism: Mus musculus
Source: Mouse Genome Informatics, Mammalian Phenotype annotations of single-gene genotypes
Further genes annotated only to more specific terms: 1208

Genes whose perturbation gives this phenotype (22):
- Trp53 (transformation related protein 53): Trp53<tm1Sia>/Trp53<tm1Sia> PMID:7504233
- Rb1 (RB transcriptional corepressor 1): Rb1<tm1Brd>/Rb1<tm1Brd> PMID:1406932
- Dync1h1 (dynein cytoplasmic 1 heavy chain 1): Dync1h1<tm1.1Ics>/Dync1h1<+> PMID:36933672
- Npm1 (nucleophosmin 1): Npm1<tm1Ppp>/Npm1<+> PMID:16007073; Npm1<Gt(VICTR37)704Lex>/Npm1<Gt(VICTR37)704Lex> PMID:16199867
- Jun (Jun proto-oncogene, AP-1 transcription factor subunit): Jun<tm5.1(Junb)Wag>/Jun<tm5.1(Junb)Wag> PMID:11818961
- Kcna5 (potassium voltage-gated channel, shaker-related subfamily, member 5): Kcna5<tm1Hket>/Kcna5<tm1Hket> PMID:17055293
- Ager (advanced glycosylation end product-specific receptor): Ager<tm1.1Hyam>/Ager<tm1.1Hyam> PMID:16873687
- Nkx2-3 (NK2 homeobox 3): Nkx2-3<tm1Hha>/Nkx2-3<tm1Hha> PMID:10207146
- Rbl2 (RB transcriptional corepressor like 2): Rbl2<tm1Mru>/Rbl2<tm1Mru> PMID:9806916
- Cdkn1b (cyclin dependent kinase inhibitor 1B): Cdkn1b<tm1Mlf>/Cdkn1b<tm1Mlf> PMID:10079221
- Skp2 (S-phase kinase-associated protein 2): Skp2<tm1Kin>/Skp2<tm1Kin> PMID:10790373
- Smad3 (SMAD family member 3): Smad3<tm1Xfw>/Smad3<tm1Xfw> PMID:10082515
- Tnni3k (TNNI3 interacting kinase): Tnni3k<tm1.1Tfo>/Tnni3k<tm1.1Tfo> PMID:28783163
- Foxd3 (forkhead box D3): Foxd3<tm1Lby>/Foxd3<tm1Lby> PMID:12381664; Foxd3<tm1.1Lby>/Foxd3<tm1.1Lby> PMID:12381664; Foxd3<tm2Lby>/Foxd3<tm2Lby> PMID:12381664
- Aifm2 (apoptosis-inducing factor, mitochondrion-associated 2): Aifm2<tm1Hbsh>/Aifm2<tm1Hbsh> PMID:16186796
- Htt (huntingtin): Htt<tm3Szi>/Htt<tm3Szi> PMID:16403806
- Sdc1 (syndecan 1): Sdc1<tm1Cma>/Sdc1<tm1Cma> PMID:12414997
- Lmx1a (LIM homeobox transcription factor 1 alpha): Lmx1a<dr-J>/Lmx1a<dr-J> PMID:1638738
- Lats2 (large tumor suppressor 2): Lats2<tm1Raz>/Lats2<tm1Raz> PMID:15343267
- Itk (IL2 inducible T cell kinase): Itk<m1Btlr>/Itk<m1Btlr>
- Mpi (mannose phosphate isomerase): Mpi<Gt(OST90588)Lex>/Mpi<Gt(OST90588)Lex> PMID:16339137
- Dlx5 (distal-less homeobox 5): Dlx5<tm1Levi>/Dlx5<tm1Levi> PMID:10433909

Phenotype: abnormal cell proliferation
anomaly in the ability of a cell population to undergo expansion by cell division
Identifier: MP:0000350
Parent terms: is a abnormal cell physiology
Child terms with annotated genes: increased cell proliferation (392); decreased cell proliferation (702); abnormal spermatogonia proliferation (27); abnormal fetal cardiomyocyte proliferation (48); abnormal inner cell mass proliferation (70); abnormal T cell proliferation (277); abnormal B cell proliferation (150); abnormal primordial germ cell proliferation (13); abnormal enterocyte proliferation (33); abnormal splenocyte proliferation (33); abnormal skeletal muscle satellite cell proliferation (8); abnormal keratinocyte proliferation (38); abnormal neural crest cell proliferation (3); abnormal neuron proliferation (94); abnormal trophoblast giant cell proliferation (5); abnormal small intestinal crypt cell proliferation (6); abnormal melanocyte proliferation (2); abnormal epidermal stem cell proliferation (2); abnormal lung endothelial cell proliferation (6); abnormal mesenchymal cell proliferation involved in lung development (10); abnormal kidney cell proliferation (27); abnormal fibroblast proliferation (156); abnormal pancreatic beta cell proliferation (17); abnormal CD8-positive, alpha-beta memory T cell proliferation (4); abnormal hematopoietic stem cell proliferation (16); abnormal Schwann cell proliferation (4); abnormal pancreatic endocrine progenitor cell proliferation (1); abnormal macrophage proliferation (3); abnormal trophectoderm cell proliferation (7); abnormal endothelial cell proliferation (2); abnormal chondrocyte proliferation (20); abnormal vascular endothelial cell proliferation (13); abnormal osteoblast proliferation (15); abnormal myoblast proliferation (4); abnormal granulosa cell proliferation (10); abnormal Sertoli cell proliferation (3); abnormal vascular smooth muscle cell proliferation (11)
